# bsk

Organism: Drosophila melanogaster
Source: FlyEnrichr library KEGG 2019
Set type: genes taking part in a curated pathway

Genes (25):
- por (porcupine)
- Pp2B-14D (Protein phosphatase 2B at 14D)
- nkd (naked cuticle)
- Plc21C (Phospholipase C at 21C)
- CkIIbeta (Casein kinase II beta subunit)
- wg (wingless)
- slmb (supernumerary limbs)
- CanA-14F (Calcineurin A at 14F)
- CG15800 (uncharacterized protein)
- dco (discs overgrown)
- dsh (dishevelled)
- rk (rickets)
- arm (armadillo)
- CG12147 (uncharacterized protein)
- fz3 (frizzled 3)
- Pka-C2 (Protein kinase, cAMP-dependent, catalytic subunit 2)
- Rac1 (Rac1)
- CG7094 (uncharacterized protein)
- Ste12DOR (Stellate 12D orphon)
- Rac2 (Rac2)
- fz2 (frizzled 2)
- Pka-C1 (Protein kinase, cAMP-dependent, catalytic subunit 1)
- CkIIbeta2 (Casein kinase II beta2 subunit)
- fz4 (frizzled 4)
- fz (frizzled)
